Gene list: Juvenile polyposis syndrome
Species: Homo sapiens
Database: Enrichr library DisGeNET
Set type: genes associated with a disease
Resource: https://www.disgenet.org

Genes (31):
- CDX2 (caudal type homeobox 2)
- PDX1 (pancreatic and duodenal homeobox 1)
- PTCH1 (patched 1)
- DCC (DCC netrin 1 receptor)
- PTEN (phosphatase and tensin homolog)
- MUC5AC (mucin 5AC, oligomeric mucus/gel-forming)
- REEP5 (receptor accessory protein 5)
- ACVRL1 (activin A receptor like type 1)
- PTGS2 (prostaglandin-endoperoxide synthase 2)
- PIK3CA (phosphatidylinositol-4,5-bisphosphate 3-kinase catalytic subunit alpha)
- HHT3 (Osler-Rendu-Weber syndrome 3)
- BMPR1A (bone morphogenetic protein receptor type 1A)
- SMAD5 (SMAD family member 5)
- TLR4 (toll like receptor 4)
- ELAVL1 (ELAV like RNA binding protein 1)
- TGFA (transforming growth factor alpha)
- SLPI (secretory leukocyte peptidase inhibitor)
- ENG (endoglin)
- PIK3CD (phosphatidylinositol-4,5-bisphosphate 3-kinase catalytic subunit delta)
- PIK3CB (phosphatidylinositol-4,5-bisphosphate 3-kinase catalytic subunit beta)
- BMP2 (bone morphogenetic protein 2)
- APC (APC regulator of Wnt signaling pathway)
- BMPR2 (bone morphogenetic protein receptor type 2)
- MUC6 (mucin 6, oligomeric mucus/gel-forming (gene/pseudogene))
- MUC2 (mucin 2, oligomeric mucus/gel-forming)
- PIK3CG (phosphatidylinositol-4,5-bisphosphate 3-kinase catalytic subunit gamma)
- MUTYH (mutY DNA glycosylase)
- SMAD4 (SMAD family member 4)
- STK11 (serine/threonine kinase 11)
- GREM1 (gremlin 1, DAN family BMP antagonist)
- MYH11 (myosin heavy chain 11)
